GO term: apical dendrite
Species: Homo sapiens
Database: Gene Ontology annotations
Description: A dendrite that emerges near the apical pole of a neuron. In bipolar neurons, apical dendrites are located on the opposite side of the soma from the axon.
Identifier: GO:0097440
Parent terms: is a dendrite
Child terms with annotated genes: apical distal dendrite (1)
Aspect: cellular component
Evidence codes: IDA direct assay; IEA electronic annotation; ISS sequence or structural similarity; NAS non-traceable author statement

Genes annotated directly (10):
- MYO1D (myosin ID): located in, ISS (part of dorsal plus ventral thalamus; part of pyramidal neuron)
- SLC1A1 (solute carrier family 1 member 1): located in, ISS (part of hippocampal neuron; part of CA1 field of hippocampus)
- NSMF (NMDA receptor synaptonuclear signaling and neuronal migration factor): located in, ISS
- GSK3A (glycogen synthase kinase 3 alpha): located in, NAS (part of presubiculum; part of proximal dendrite) PMID:8725894
- NEURL1 (neuralized E3 ubiquitin protein ligase 1): located in, ISS; IEA
- PTK2B (protein tyrosine kinase 2 beta): located in, ISS
- MAP2 (microtubule associated protein 2): is active in, IEA
- CPEB3 (cytoplasmic polyadenylation element binding protein 3): located in, ISS
- CLU (clusterin): located in, IDA PMID:9560017
- MAP1B (microtubule associated protein 1B): located in, ISS (part of cortical layer IV; part of cortical layer V; part of cortical layer VI); IEA

Genes annotated directly: located in, IEA (9):
YKT6, NEGR1, OSBP2, FLNA, SLC4A10, SLC17A8, HCN1, SEZ6, ITSN1
